Organism: Caenorhabditis elegans
Source: Alliance of Genome Resources disease annotations
Evidence codes: IEA electronic annotation; IMP mutant phenotype

Associated genes (1):
- argn-1 (Arginase): implicated via orthology, IEA based on ARG1 (Hsa); IEA based on ARG1 (Hsa), Arg (Dme), Arg1 (Mmu) | implicated, IMP PMID:32305173; IMP (yq187) PMID:32305173

Disease: hyperargininemia
An urea cycle disorder that involves arginase deficiency resulting in elevated levels of plasma arginine.
Identifier: DOID:9278
Synonyms: ARG1 deficiencies; ARG1 deficiency; arginase deficiencies; Arginase Deficiency; arginase deficiency disease; arginase deficiency diseases
Parent terms: is a urea cycle disorder
